histone H4K20me3 reader activity
Schizosaccharomyces pombe, Gene Ontology annotations

A histone reader that recognizes a histone H4 trimethylated at lysine 20.

Identifier: GO:1990889
Parent terms: is a histone H4 reader activity
Aspect: molecular function
Evidence codes: EXP inferred from experiment; IDA direct assay

Genes annotated directly (1):
- pdp1 (PWWP domain protein Pdp1): enables, IDA (has input PR:000050531) PMID:22150589; IDA (has input PR:000050534) PMID:22150589; IDA (has input PR:000050537) PMID:22150589

Shown not to apply (1):
- crb2 (DNA repair protein): enables, EXP PMID:17190600
